# Post-partum hemorrhage

Organism: Homo sapiens
Source: Human Phenotype Ontology gene annotations

Significant maternal hemorrhage/blood loss following deilvery of a child.

Genes with this phenotype in their diseases (19):
- F5 (coagulation factor V): Congenital factor V deficiency (ORPHA:326, occasional)
- DIAPH1 (diaphanous related formin 1): autosomal dominant nonsyndromic hearing loss 1 (OMIM:124900, 1/8)
- F7 (coagulation factor VII): Congenital factor VII deficiency (ORPHA:327, occasional)
- ANO6 (anoctamin 6): Scott syndrome (ORPHA:806, very frequent)
- KIF23 (kinesin family member 23): Congenital dyserythropoietic anemia type III (ORPHA:98870, occasional)
- F10 (coagulation factor X): Congenital factor X deficiency (ORPHA:328, occasional)
- COL3A1 (collagen type III alpha 1 chain): Vascular Ehlers-Danlos syndrome (ORPHA:286, occasional)
- DTNBP1 (dystrobrevin binding protein 1): Hermansky-Pudlak syndrome 7 (OMIM:614076, 1/1)
- F13A1 (coagulation factor XIII A chain): Congenital factor XIII deficiency (ORPHA:331, occasional)
- VKORC1 (vitamin K epoxide reductase complex subunit 1): Hereditary combined deficiency of vitamin K-dependent clotting factors (ORPHA:98434, occasional)
- TPM4 (tropomyosin 4): bleeding disorder, platelet-type, 25 (OMIM:620486, 1/2)
- F2 (coagulation factor II, thrombin): Congenital factor II deficiency (ORPHA:325, occasional)
- SERPINE1 (serpin family E member 1): Congenital plasminogen activator inhibitor type 1 deficiency (ORPHA:465, occasional)
- F8 (coagulation factor VIII): Bleeding disorder in hemophilia A carriers (ORPHA:177926, frequent)
- IKZF5 (IKAROS family zinc finger 5): thrombocytopenia 7 (OMIM:619130, 1/5)
- RACGAP1 (Rac GTPase activating protein 1): Congenital dyserythropoietic anemia type III (ORPHA:98870, occasional)
- F13B (coagulation factor XIII B chain): Congenital factor XIII deficiency (ORPHA:331, occasional)
- GGCX (gamma-glutamyl carboxylase): Hereditary combined deficiency of vitamin K-dependent clotting factors (ORPHA:98434, occasional)
- TNXB (tenascin XB): Classical-like Ehlers-Danlos syndrome type 1 (ORPHA:230839, occasional)

Identifier: HP:0011891
Synonyms: Bleeding post-delivery
Parent terms: is a Prolonged bleeding following procedure
